# NELFE_MEL cell line_mm9_1

Organism: Mus musculus (genes given as human orthologs)
Source: Harmonizome dataset ENCODE Transcription Factor Binding Site Profiles
Set type: transcription factor binding site profile
Association: gene-transcription factor binding site profile associations by binding of transcription factor near transcription start site of gene in cell line
Measurement: transcription factor DNA-binding by ChIP-seq

Genes (2161):
ANKRD27, BLVRA, ENOPH1, CRKL, DISP2, CTSD, CCDC86, CRBN, EXOC3, CUTC, ESYT1, CSRNP1, AKR7A2, ACOT6, ACOT8, AACS, ADRM1, AFG3L2, GPAT4, CCP110, DPY19L4, AGO3, AQR, SAMTOR, ACTR1A,
DUSP6, ERCC6, ABCB7, EIF2B3, CLASP1, CLIC1, AVL9, CCDC92, DGUOK, ATG9A, ERCC6L2, ABHD5, C4orf36, ARL6IP6, CLASRP, CATSPERD, ATOX1, CRIPT, ADAM9, CHMP1A, BLOC1S4, AURKA, EFNB1, CR1L, DBF4,
CLCN3, FAM107B, CCDC85B, ARPC2, C19orf53, ALG11, EZR, ATRX, FAM174C, E4F1, ATP6V1B2, EIF5, ALKBH6, ACOX3, APEX2, ATP5F1A, ACTR2, ATP13A2, DES, BCS1L, PAXX, ARL4D, CBLN3, CCNT2, DDI2,
CAAP1, ALDH16A1, TIMM29, EFCAB11, C6orf62, BPHL, DMXL1, AZIN1, EIF4H, DNAJA3, ASTE1, CDC26, DROSHA, DTX3L, ATRIP, DNMT3A, BMP8A, ETFB, C19orf12, DNAJB6, ARHGAP39, ATF7, CLPTM1L, CD9, ABI1,
EHD4, CRAMP1, COX15, BTBD19, CEP57, ANKRD13C, AVEN, COLGALT1, CDK11B, EXOSC8, CTBP2, CORO1A, ATP6V1G1, ACBD5, EIF4G1, DSCC1, DVL3, ABCB8, ABHD12, ABHD11, ERCC4, CCNT1, ARL16, BTF3L4, CLUH,
AHCY, COPS5, CTDSPL, DDX3Y, CCDC18, ENGASE, ERG28, IFT38, CACFD1, CHAF1B, BOLA1, DYNC1H1, ACYP2, CIT, CTTN, C1QBP, ARHGDIG, ARMCX5, CTSL, COPA, ANXA6, ETV5, ABHD17A, FAM149B1, BCL2L1,
CLBA1, ATP5PB, C8orf82, CIART, CACTIN, ETV4, C1D, C7orf25, CD274, GET3, C15orf40, DNTTIP2, DCAF10, ATP6AP2, COX20, BTK, ELF4, CCT8, ARHGAP26, NOCT, CPSF2, CDC14A, AKAP10, DNLZ, CERT1,
ATG13, ELK4, DUSP5, CREBL2, ACOX1, CEP57L1, DDT, DUSP9, DONSON, DCUN1D2, CNST, DDX46, CTSB, ATP5MF, ANKLE2, ARMC9, COX7B, AP1S2, DGAT2, DDX39A, ELP5, DCAF8, AFG3L1P, C19orf47, FAM193B,
DRAM2, BPNT1, ACAD10, BCAM, ELAC1, ANLN, DERL2, MAPDA, DNAJC21, COMMD7, B4GALT3, AURKAIP1, F8A1, CCS, C11orf68, ARFIP1, CERS4, DIP2A, ARL5A, AURKB, CWF19L2, CSRNP2, CAPG, AMZ2, CIMAP2,
CPNE1, ARPC3, ETFDH, DCTN2, CABYR, CACNB1, CDK2AP2, ODAD3, ZNG1A, CLCN6, C9orf40, BOLA2, DCAF7, BECN1, AGTPBP1, ATG9B, COPG2, ABHD14A, DHX34, ARL10, ALKBH1, COIL, BTBD2, C1orf50, C11orf58,
EXT2, ATP2A2, CDIP1, CHIC2, CD164, GON7, CPPED1, ACP2, AUH, E2F4, B4GALT1, CREBRF, CASP8, COMMD3, C19orf44, ARPP19, EIF1B, TSLIG2, AGGF1, BAG3, COX16, CENPP, ANKRD24, CDC25B, CNIH4,
CEP131, DNTTIP1, DHX30, CDA, ADAT2, ERO1B, CDT1, ACSL3, CHCHD4, AGL, CCDC88B, ARHGAP1, EMC9, CLCC1, ABCC1, ELP3, DHPS, CHMP4B, CENPA, ACYP1, EMILIN2, PABIR2, CAT, FAM120AOS, KICS2,
ECE2, CHURC1, AP1S1, CIZ1, ADA, DSCR8, ANAPC2, CDKL4, DDX3X, EIF2B2, EPM2AIP1, CCDC47, C12orf57, BMPR2, CTBP1, B2M, ALAD, CCDC174, CHMP5, ERGIC2, ANTKMT, ANAPC5, DVL1, DEF6, CSNK1E,
CS, ARHGDIA, TEDC2, ABCC4, C1GALT1C1, DLST, ASB7, CEBPA, DPF2, DOCK10, DHX36, APH1A, DGKE, CYP4F3, CARHSP1, DUSP14, F2R, ELP4, CHMP7, FNDC10, DPH1, CECR2, COQ7, ENO1, DNAJC16,
CPOX, DHFR, CMC1, DNAJC1, ABCC10, AMER1, AVPI1, DUSP13B, ASNSD1, CASK, CAPZA2, ALKBH2, FAM13B, CSRP1, DNAJB11, EGR1, CTDP1, DPP9, CKS1B, AP3B1, ARAF, CDK6, ACIN1, EIF3C, ACBD7,
ATG4D, ADAMTS3, DHX33, CISD2, CCNE2, ACD, UQCC6, DCAF12, CTPS1, BAG2, ANKRD17, EAF1, ABHD10, CIRSR, ARFGAP2, COQ3, CDK5RAP1, BRIX1, DEK, CFAP68, CDC34, B3GALT4, ATP6AP1, ATP1A1, COQ9,
CELA1, ALG2, COG1, ADCY7, EIF4E2, STEEP1, CFAP96, BAG1, FAM117A, CENPT, BRD8, NKAPD1, CHKB, EIF4EBP1, DDX23, MRNIP, BAG6, CERS1, EIF2A, BUD31, EXO5, EARS2, C15orf61, CDK2, BFAR,
CHD4, ENKUR, EMC7, CACYBP, DNAJC18, ATP5MC3, CMC2, ENTPD5, EPG5, CBLL1, CPSF3, DNAJC13, EAPP, DCBLD1, DHX9, CCDC32, B3GALT6, CYB561, ADPGK, DDX5, EIF5A, CTU1, ACO1, BCL3, AAR2,
BOLA3, ESRRA, ERBIN, MTNAP1, AGFG1, CARD19, ELK1, FAM114A2, ATP5PO, AHCYL2, ANKLE1, CYTH3, ARSG, EID2B, CDV3, CDC73, DNAJC7, CYB5A, AMDHD2, CIAPIN1, ATP9B, EIF3G, ATP7B, DNAJC27, DNAJC4,
BNIP1, AARS1, B3GNT2, ACOT13, ANKRD12, BBLN, CCDC159, PGGHG, ADAR, CALR3, COPS2, ATXN2, C5orf24, DGCR8, DDOST, CST3, ELP6, CFL1, HPF1, ATAD2B, EPB41L5, CCDC34, COMTD1, CENPE, CPEB4,
CCNYL1, CAMK2N2, ELAVL1, CEP85, CLK3, DLD, MAIP1, ACAD9, CUL1, CHD1, ARF5, CCZ1, ATP10D, ADCK1, EEF2, DYNLRB1, C6orf120, AREL1, CCDC74A, CRELD1, BUB1B, CYREN, ARHGAP21, AHCYL1, ALAS1,
CBFA2T2, ARL3, DRAP1, AP4S1, BRCA2, BIN3, EDEM1, CASP7, CDCA2, DNAJB1, DEPDC1, APMAP, BAK1, APLP2, ARID4A, ARRDC1, C5orf15, C17orf58, FAM120A, ETV6, DNAJA4, EWSR1, AGRN, EEF1G, ABRAXAS1,
CCDC134, C20orf96, ATF6, CHEK1, BRD3, CHPF, COG3, DPP4, DCLRE1B, EXOSC3, ARF6, EIF4EBP2, CYBC1, CA1, CEP120, DUS3L, RMP64, ECE1, TLE5, EGLN1, BCL7B, ALDH7A1, MIDEAS, ATXN10, DMTF1,
BSG, BLCAP, TMEM250, SPOUT1, ERP29, ACVR1B, COX11, CASD1, EID1, FADS1, CCT7, ARFGAP1, ABT1, COPS3, COTL1, DTD1, CMTR2, CDCA7L, EGLN2, DFFB, ETF1, EMP3, CREBBP, DDIAS, DESI1,
CRYZ, ABCB4, EIF2D, EMC6, ARFIP2, CABIN1, ABCF1, CDKN2A, BPGM, CENPV, EXOC6B, ERLEC1, RIMOC1, CASC3, EIF2B4, CLK2, DPM1, BAG4, C9orf78, ACADM, DHX57, BRF1, EIF1, EXD2, ABL1,
AP3S1, BRCC3, CHMP2B, BTG2, DNAAF9, C2orf69, PHAF1, AIP, ADISSP, AKR1A1, ASB6, CEP295, CAPN7, CD48, EXOSC9, CDKL5, BZW2, ACSL5, BRPF3, COA8, ATP6V0A2, AP1AR, C2CD2L, AMD1P2, DOLPP1,
EHMT2, CGGBP1, ATP5PD, ASXL2, CPQ, ACOT9, ZFTA, APEH, CTNS, DOK1, ANKHD1, CLPP, DCAF11, CCDC28A, EIF3H, BRD2, COMMD10, DNAJC30, CLIC4, ECHDC1, BRD9, EIF2AK3, DOT1L, BORCS7, CCL25,
DOHH, CDKL3, CEP15, FAHD2A, APBB3, CHCHD2, DCAF5, AP5M1, CHTF18, CBX8, CD81, CEP95, DHRS11, CNP, E2F3, ACADVL, EVPL, MTRES1, ATXN2L, ANP32A, APRT, BICDL1, CHMP3, DDA1, RFLNB,
CTNNA1, ATG4A, BCLAF1, EP300, DPYSL2, EEF1B2, SIRAL1, ABCA3, DYM, BTAF1, CUTA, EIF3L, UTP25, CDAN1, ANAPC15, AARS2, FAM193A, BCL7C, BRWD1, DHX29, ARPC5L, CHLSN, CDCA7, DEGS1, EIF3D,
BHLHE40, BTG3, EXTL3, AP3S2, ABHD17B, CNOT11, CDCA3, BRD4, BCL9, ACAT2, DZIP3, ARL4A, CBX4, ETFA, NAXD, ACP1, ADSS1, DPM3, ARCN1, EMC10, CFAP410, AIMP2, C12orf43, CYB5B, BBS2,
CYC1, ATMIN, CPT2, CDK16, CHMP6, ADAM17, COX5A, DPH3, AAK1, CLTC, BPTF, BAHD1, ACSS1, CD47, CSTF2, CCNB2, CHAMP1, EXT1, BLM, CAB39, ADPRS, CLHC1, ARHGEF25, CPEB3, E2F6,
EIF5B, C6orf47, CRAT, ATG2B, CHRNB1, DBI, EIF3I, ANP32B, ZSWIM9, CDKN1B, COA6, ATF1, AKAP9, ADIPOR1, COX4I1, CCDC15, EHD1, TOGARAM1, ACTR8, C2orf76, DCUN1D5, CTNNBL1, CBS, ERP44, CSNK1G2,
MINDY3, ARMC6, CCNK, FAM162A, DHX15, BRMS1, CALU, ASB1, C17orf75, DHRS4, CEBPB, CHERP, DHX40, CEPT1, DDX42, ARF3, APBB1IP, ARSA, ANP32E, CCND3, ABTB1, ATF6B, ABCG1, CD151, ATG12,
DDB1, C19orf25, ADAMTS10, CETN3, CYSRT1, EIF2AK1, DARS1, EPM2A, DIPK2A, CCT6B, CYCS, CEP250, ACTN4, DUSP12, EEF1A1, COA7, CSTB, ATP5MC2, B3GLCT, BBX, CSDE1, CIAO1, CNOT4, INTS6L, EEPD1,
EIF2S3, ENOX2, DAZAP1, CYTH1, CPT1A, BTF3, AASDHPPT, CYB5R1, CPT1C, DDHD2, ARID1B, DGKD, ATP6V0C, APOBEC3B, ANKFY1, DDX51, BTBD7, CDC42EP3, DHDDS, EXO1, CLCN2, ALG10B, DDX56, E2F1, DUSP2,
DDX25, DANCR, ARL1, CRELD2, ELP2, BAG5, CYFIP2, ELOVL1, ADM2, DDX10, ARHGEF39, BSDC1, CRCP, EXOC8, ENTPD6, CSRP2, DUSP1, CCDC87, CC2D1A, COX18, DXO, DPH7, RIOX1, ABL2, CD46,
EXOSC1, CDKN2C, CASP3, CEP192, CDK5, ATPAF2, EDEM3, CLASP2, DUS4L, NIBAN2, C8orf76, CENPL, ALG9, ANAPC11, COPS4, DHX38, DEDD2, AKIRIN1, ANTXR2, CDC25C, TRMO, CHST11, CFLAR, FAM174A, ELAC2,
BOD1L1, BAX, DLX1, DNAJC24, ADNP2, ARFGEF2, EML6, CKS2, CDPF1, EIF3E, AP1G1, DDX39B, CCNB1, DOLK, AHSA2P, EMSY, BRI3BP, CLK1, CNOT2, ELMOD2, ENPP4, CPTP, EMC1, CCDC28B, PHETA2,
CD24, SVBP, APEX1, CCT5, ANKS1A, QTGAL, DAPP1, ALG13, ATP6V0E1, AFF3, CNPY3, CWC25, C4orf33, C2CD5, RBIS, DNAJB12, AXIN1, B4GALT5, CDK8, AP3D1, EPC1, DNAH1, EIF4G2, ATP13A3, ACBD3,
INTS11, CSNK1A1, ESF1, EXOSC2, ARID2, AMPD2, DCBLD2, EDA, CKAP2, EDRF1, ATG5, CCDC62, DBT, TMEM267, COPS6, COQ6, CMTM8, EHBP1L1, COX6B1, DTWD1, DYNC1LI1, CRTC2, CC2D1B, EHD3, CCDC43,
DUSP11, ARHGAP35, CRNKL1, AMMECR1, ANKZF1, C5orf22, EEA1, COA4, CSTF1, COMT, DTX2, BBOF1, DTNB, COG2, ACO2, RLIG1, CENPI, ACAP1, BKGD, EIF2B1, COMMD2, ENY2, EFCAB14, DCUN1D1, CDC37,
AKAP13, CSNK2A2, AP2B1, CAPZB, DIS3L2, ATAD3A, CGRRF1, VPS50, SPINDOC, ABHD15, CNPY2, ATP7A, HDIP1, TMEM268, CBX1, DESI2, EPN2, DDN, COX17, ACAA1, EYA3, DSEL, CCM2, ANXA7, ABCA1,
DUSP19, NCBP3, ERGIC1, CLCN7, SLC49A4, HAPSTR1, ODR4, ABCA7, C14orf93, CTU2, COMMD8, DLEU2, DYRK1A, CCAR1, BTD, CENPQ, CTPS2, CAMSAP1, COMMD1, AP3M1, CYP20A1, CDK10, ABHD14B, ACTR3, AIMP1,
CDKN2AIP, COPS8, ANGPTL6, DNAL4, ECI1, CAPN8, CCNL2, APIP, EED, CHST14, ARHGAP11A, CLEC16A, ADSL, DHODH, CTNNB1, EPRS1, BCAT2, DHCR24, AKAP1, ATP6V1G2, AP1G2, DPH6, BACH1, ATP5ME, CDR2L,
CPSF4, ALDH9A1, DYRK3, CDC45, EMC4, DDX59, AP5B1, VCF1, DPM2, ERC1, DCTN6, CBARP, CLSPN, C12orf60, API5, DCPH1, CDCA5, APTX, ARHGEF11, ETS2, CFAP210, CDCA4, CCDC78, ERI1, ILRUN,
EBP, NDUFAF8, BBS5, CORO1B, CDC7, CDK12, DTWD2, ANKRD11, COPE, BDP1, CSPP1, ABCD3, CRLS1, ANKRD46, CPSF7, EXOSC10, CNOT8, COPG1, FAF1, ACAT1, FAM120B, PRMT2IP, BNIP3, BLZF1, CCDC51,
ACSF2, CCNC, ABCF2, EFCAB8, ARV1, AVIL, DARS2, ARRDC3, CDC16, AIFM1, C6orf118, CUL5, CAPRIN1, CPSF6, EIF4G3, CDC42SE2, DIS3L, DHRS7B, CYB5R3, CSNK2A1, ABAT, AATF, ARMC7, ADK, DDX24,
BRAT1, EIF2AK2, BZW1, DDX55, DCAF4, AGPS, ATIC, ATN1, VPS26C, CCDC9B, CACUL1, ATP5F1B, ALG3, CFAP119, CDK1, CPNE3, DGCR2, CD248, BCLAF3, ASAH1, ANAPC10, YJU2B, CENPC, FAM133B, ESCO1,
DCAKD, MTRFR, ARHGEF12, AIFM2, EML4, DDX18, B4GALT7, DGAT1, DDX43, CNBP, DBP, AGPAT4, CENPF, CCSAP, ATG16L1, ANAPC7, CRB3, ANKRD16, C18ORF21, CRTC3, CRTC1, BBS12, ANKRD26, ABCF3, BUB3,
ELMOD3, DNAAF5, DDX49, COPB1, BAMBI, CNTROB, DLG1, ACTN3, APOLD1, AMD1, COA5, DRG1, CYB5D2, DNAJC25, ARL6IP4, ABCB10, CKLF, CHTF8, BUD13, ATP5PF, CDCA8, ARIH1, DCTN3, DOP1B, DNAJA1,
CHCHD7, ARHGAP19, CARF, CD55, ANKRD9, FIRRM, BABAM2, ADAM15, CNOT6L, ERI2, ELF1, DEPDC5, ASNS, CHRM4, CHPF2, BTBD8, ARPC4, CNNM4, ASS1, FAM111A, DCP1B, ADH5, ABCB6, CDC20, FAM120C,
C1orf35, CDC123, ADPRH, ATRNL1, ASH2L, ABCD1, BRAP, CTR9, CRYL1, EPHX1, LRMDA, EIF1AD, AP1M1, DMAC2L, DNALI1, ACAA2, DPP3, ENO2, BCDIN3D, CEP78, CAPNS1, CMTM3, DHX37, COQ4, CDC40,
DCK, ENTREP3, DTYMK, EXOC6, RTRAF, DBNL, DNAJC3, CBL, CCSER2, RETREG2, ECHS1, ACLY, CEP55, FADS2, AGPAT5, DOK2, D2HGDH, AFTPH, ESD, C2orf42, CCNO, DCTN5, CAPN1, CUEDC2, MICOS13,
CDK13, CLPX, ANKRD33B, ARL15, C1orf54, ASL, AP4M1, DDX28, ATG4C, DUSP10, ATP5MJ, C9orf72, ATP6V1C1, BARD1, BTBD9, DOCK9, COPS7A, EDEM2, BUB1, CHORDC1, EIF3A, ACBD4, EXTL2, ACTMAP, ATL2,
ACAP2, BCL2L2, C6orf141, ARF4, ANKRD13A, C19orf38, CD320, ANKRD50, CTDSP2, ERCC3, DCUN1D3, COG5, ATP6V1D, AKT1, ARIH2, BAIAP2, VMA22, ATP6V0A1, EPS15L1, CORO1C, COPZ1, ACVR2A, BMPR1A, CNPPD1, CLN8,
CRK, ARB2A, ACAP3, CLTA, CDIN1, C9orf85, CCDC77, FAAP20, CCDC157, CSE1L, AGA, ASB15, SGF29, ACAD11, EDC3, DRG2, XTBD1, CDC37L1, CEBPZ, BCCIP, COX6A1, DNAJC11, DNAJC17, ADARB1, C8orf58,
DOP1A, CCDC71, DDRGK1, CYB561A3, DENND6A, APPBP2, DAZAP2, CYFIP1, DNAJB2, ACBD6, COX19, DMXL2, ATAD2, ASCC1, DOCK8, DDHD1, ACSL4, ACTR5, CAMK2G, CTSA, TEPSIN, AARSD1, CCDC88A, COMMD6, RAMAC,
EMC2, ASPH, CHD6, AKIRIN2, BRME1, ASF1B, CCNJ, ARMC8, CNIH1, BNIP2, CHMP1B, ATF4, ACTR1B, ATP5F1C, ANKS3, WDCP, ASXL1, ANKRD37, ATAD1, CTDSPL2, CTBS, ENTPD7, CUL2, ARFGEF1, CNOT1,
DNASE2, C22orf23, E2F7, ARPC1B, CASP6, DPY19L3, ABHD1, ADCY9, ARSK, CAPN10, ERCC8, EAF2, ACY3, DYRK2, DTL, GOLM2, EIF4E, DYNLT3, CDK5R1, DDX6, BLMH, SELENOI, SHFL, RAB5IF, DENND1C,
EDC4, CDC27, CUL7, CEP104, FAM241A, CEP68, DUSP7, CAPZA1, BBIP1, ELL2, DCP1A, CPEB2, BRK1, AGO1, ADCK2, DDIT4, ETNK1, CERS5, CBX6, ARPC5, CCDC93, BCL7A, DR1, AAAS, RETREG3,
ERAL1, ENDOG, BCORL1, CMPK1, AMN1, TRIR, ERCC6L, CANX, VPS35L, ACOT2, CCT2, EI24, EPN1, DAD1, ETV3, CCNE1, CBY1, NAXE, EGLN3, CITED4, CEACAM1, CCDC71L, ATXN7L1, ERCC2, FAM117B,
C1orf52, BNIP3L, ALDOA, EMC8, ACTB, CYTH4, CZIB, CD82, ETAA1, DPCD, CRIP1, CARS2, ANKRD40, DNAJC9, CITED2, DNAAF2, EIF3J, CAD, CRY2, CCDC12, ECSIT, INTS13, EIF4A2, CTDNEP1, FAAH,
COPRS, DNAAF4, EIF2S1, ARHGEF9, ADGRE5, BCL2L12, CDC5L, ADAMTSL4, B3GALNT2, C6orf136, AMFR, BACC1, EFCAB7, EHHADH, CCDC167, CYP2U1, C17orf100, CELF1, ADAM10, ANAPC13, CLIP1, CHAF1A, APBA3, DPY19L1, ERICH1,
ADGRV1, ANAPC4, CDC42SE1, DHX32, ADPRM, BICD2, CARS1, INTS15, CEP44, COX8A, EZH2, COG7, BST2, C3orf38, ANGPTL4, ATP8A1, AUP1, CTH, EME1, AOX1, CHRAC1, EIF3K, AHI1, CDK2AP1, C18orf54,
CCDC88C, AGPAT1, EIF4A1, CMTM4, BID, COX6B2, ANKRD52, ATP6V1E1, ATL1, CSNK2B, ADD1, CPLANE1, ASF1A, DET1, ARHGAP30, ATP13A1, AQP11, DKKL1, CEP290, DNA2, ASCC3, ERN1, ASPSCR1, FAHD1, DCAF17,
DSN1, ATXN7L3B, CDNF, CBLB, EDF1, C6orf89, ELOVL6, BRDT, EIF4ENIF1, CCAR2, CENPW, ABHD18, ENSA, DENND6B, FMC1, DALRD3, BANF1, ATP6V1F, CCNDBP1, CORO7, COQ10A, AKAP8, CCDC181, CYB561D2, CHMP2A,
CISD1, METTL26, C16orf90, COX7A2, BOP1, DNAAF19, VSIR, CUL4B, DDX27, BMP2K, ADAT3, EIF3B, ALKBH8, EZH1, CDK9, CRYZL1, RMC1, ALG6, ANO10, CSNK1D, ASCC2, FADS3, CEP63, DIP2B, CSGALNACT2,
CATSPER2, DPH5, DIABLO, EIF2S2, C20orf173, DENND4C, UTP4, FIMP1, COQ10B, B4GALNT2, DPAGT1, DRC8, COA3, ENDOV, DCP2, DENND4B, ESPN, ARL8A, ANKRD10, CHCHD5, BIN2, CFL2, MISO1, CDC42, COG8,
CPSF1, EXOSC4, DIDO1, AIRIM, FAIM, CERCAM, ARAP3, DPP8, ERLIN1, CHID1, YJU2, CASP9, CLYBL, EMD, BIRC3, ACTN1, C2CD2, ARMC1, CEP76, ATP5MC1, DCAF6, DUSP28, KAT14, DHX8, CREG1,
ECD, CFAP57, BORA, AP4B1, CASKIN2, ATP11A, BBS4, ARFGAP3, AAGAB, DIAPH1, C5orf34, CALM1, BIRC5, TRAPPC14, CCNY, CCDC59, ATP5IF1, CDC23, ARMC10, ANKRD42, COG6, BIRC6, CD44, DBR1, DOCK6,
MOSMO, ACTL6A, ADSS2, WASHC3, ANAPC1, ATP5F1D, PIERCE1, ALDH2, REX1BD, CALM3, C14orf119, CXorf38, PRXL2C, AGTR1, CKAP2L, TASL, CEP19, ARHGAP10, ATRAID, FADD, DUS2, HYCC1, FERRY3, ATP11B, DGKQ,
CTC1, DERA, COX14, CTSZ, ATG10, CXCR4, AP1S3, CXXC1, EXOC5, CCNI, ARHGAP33, C11orf71, FHIP2B, CCT6A, DHRS13, ALDH4A1, C2orf68, BET1, BCL2L13, EEFSEC, DAND5, ATL3, CCDC61, CANT1, B4GALNT1,
EPB41, EEIG1, BRD1, CAGE1, DHX16, BCL2L11, DDX31, CAND1, ATM, FHIP2A, ELOVL5, AHSA1, ATP11C, CCNF, DOCK11, ERMP1, ATAT1, CCT4, ARF1, CCDC14, MACIR, HDHD5, CTNND1, ARGLU1, C8G,
COASY, ARRDC2, ALG14, DCPS, EIF3M, CA9, EXOSC7, CRTAP, C11orf24, CHCHD1, DIS3, BRWD3, BCAS2, CENPO, ABRACL, ALG5, CSK, ATF5, EIF6, AK3, ERRFI1, C1orf159, ACOT7, DNASE1L1, ARFRP1,
CYBA, DLAT, SELENOH, ARMC5, DNAI7, ECT2, BLOC1S1, ERH, DNAJC2, ESPL1, EPOR, CETN2, DBNDD2, EP400, NOPCHAP1, BLOC1S2, ADNP, DNAJC14, CHD1L, ANKRD28, EFEMP2, BET1L, BTBD10, PABIR1, BCL10,
ESYT2, ABHD16A, AMMECR1L, CHTOP, FSAF1, CASP8AP2, ACTR3B, B3GAT3, ACER3, CEP350, BYSL, BAZ1A, AGAP3, CD2AP, DENND4A, DEXI, ARL6IP1, BTG1, DDB2, ATP6V1H, CCDC66, ATG4B, CREB1, ARL2, BIVM,
DTD2, ANXA4, ANKIB1, CBX5, APAF1, DNAJB4, CHAC2, CBR1, DNMT3B, ABCD4, ATP8B2, TWNK, COPB2, ANKRA2, DDIT3, CMIP, CLP1, ATXN7L2, ATG3, APC, CLK4, BLOC1S6, CMTR1, CARM1, EPB41L2,
COQ2, AP2A2, FAM156A, EXOC7, CHAC1, EFR3A, C1orf74, DEF8, CMTM7, CAMTA1, ATPSCKMT, CHCHD10, CLN5, BMI1, DAGLB, DNPH1, FAM161B, AFF4, CCDC142, ARK2N, ACAD8, CUL3, CUL4A, CINP, CDC42EP4,
ASB3, AHCTF1, CAP1, ARID4B, HROB, CMTM6, ATF3, APOA1, ARID5A, CCNH, AGPAT2, COX6C, DCAF13, ARL5B, ATP2B1, DHCR7, DGKZ, ALYREF, DEDD, AAMP, BCAP31, CCDC124, ARL8B, KASH5, DHRS1,
AGK, DNAJC5, EXOSC6, CLTB, CCDC97, DCTN4, ARHGAP12, SLF2, COX10, CBX7, C10orf88, FAF2, CENPN, ATG7, DNAJA2, ACSL1, DKC1, CDK7, HYCC2, ANXA5, DAG1, DDX52, ANXA11, C8orf33, CAMTA2,
ALG8, BRIP1, ABCE1, ALG1, LTAP1, EIF1AX, CHST12, ATR, CLCN5, EME2, BTBD1, ACADS, EEF1E1, CNNM3, CAPRIN2, CIRBP, CFAP36, ATP1B3, CDADC1, ARHGAP18, SIRAL2, CHUK, CDC42BPA, ABHD4, CTCF,
BCAP29, CTDSP1, DNM1L, APOOL, CNBD2, FAM168B, ENPP5, CNN2, CCDC171, CDC14B, CNTD1, BICD1, ALG12, AEBP2, EIF2B5, CCDC117, DDX19A, CIPC, COX5B, CCDC127, DAAM1, DUS1L, EBNA1BP2, ABCA2, CLPTM1,
ATRN, CERS2, CCNL1, DAP, ACHE, CWC15, BIK, CHPT1, ASRGL1, BLOC1S3, ADCK5, CD37, CLOCK, ERCC5, CAMLG, ERF, BMS1, CCDC40, AKAP8L, CAB39L, ACTG1, EEF1D, CLSTN3, CCT3, ARRB2,
DEPDC7, DDX11, CAMKK2, CENATAC, C4orf46, CHFR, DAXX, DYNLT1, EML5, COQ8B, CAMSAP2, FADS6, ATP1B2, CHKA, ADAMTS20, CDR2, ARL14EP, C5orf63, DDX20, DNAJB9, PHETA1, ATP6V1A, FAAP100, ARMH3, C21orf91,
BAP1, ATP2A3, EHMT1, DDX21, ACTR10, CCNA2, MIX23, AASDH, DIAPH3, COMMD5, EXOC2, EIF4A3, CCDC17, ATXN7L3, KYAT1, ANAPC16, CLN6, CIC, CSNK1G3, ADI1, CALM2, ATP6V0D1, ENTPD4, UQCC4, EIF2AK4,
DOCK2, EFTUD2, MIA2, DYNLL1, CCDC137, CCND2, ALDH3A2, CEBPG, ATXN7, CCDC25, AFF1, EMG1, EXOG, ARRB1, AEN, DENND1A, EXOC3L1, BAZ1B, DDX50, CEP83, CBR4, ERGIC3, ARPC1A, DDX54, CIB1,
CIB2, ABHD13, TEDC1, DAP3, ARHGEF4, ALKBH5, DNPEP, ANKMY2, EMC3, CCNG1, CALR
